Organism: Mus musculus
Source: TFLink, small- and large-scale evidence

Targets (1):
- Zim1 (zinc finger, imprinted 1)

Transcription factor: Peg3 (paternally expressed 3)
